microRNA family: miR-490-3p
Species: Homo sapiens
Database: TargetScan Human 7.2
Method: predicted from conserved seed matches in 3' UTRs; 8mer sites are usually the strongest, then 7mer-m8 and 7mer-A1

Predicted targets whose best site is 7mer-a1 (66):
AKIRIN2, TTC31, SHB, MBD5, FAM135B, CSNK1G3, UBA2, CDC73, NAA40, PGBD5, NEUROG2, CADM1, HNRNPA1, MOB1B, GPAT4, AP5M1, SLAIN2, FOXO1, P3H2, MAP2, WWC3, ZNF280C, STXBP6, VCF1, GABRB3,
AZIN1, KCND3, STT3A, SETBP1, TMEM170B, YWHAE, STAG2, MAN2A1, SP5, ACER3, ZNF207, KIAA1671, TAF1D, HNRNPA2B1, CAND1, RNPS1, EI24, TMEM67, PIAS4, CACNA1H, ANKRD40, ONECUT2, PAPOLA, CHRDL1, RPRD1A,
TET2, PTPN12, ARFGEF1, DR1, SCO1, COBL, CNOT7, MTUS2, COPS5, HIPK2, CIC, RSRC2, AP1S1, RAB14, HNRNPA3, BACH2

Predicted targets whose best site is 7mer-m8 (121):
AC010441.1 ADIPOR2 AGO1 AKIRIN1 AL590483.1 ANKRD52 AURKA AVL9 B4GALT1 BCL2L13 BCLAF3 BTAF1 CCDC180 CD63 CLIP2 COMMD10 CREBZF CSF1 CTBP2 CTDSP2 DDX17 DENND1A DIP2A EIF2AK1 EIF4E3
ERC2 ERGIC3 FAM76A FBXL20 FKBP4 GABPA GAL3ST3 GFRA2 GNAI3 GOLGA7B GOLPH3L GOSR1 GRM5 HDAC2 HEMK1 HIC2 HMGA2 IST1 KDM7A KLF13 KLHL24 KPNA4 KPNB1 LDLRAD2 LRCH3
LRRC14 LUC7L MAML2 MAP7 MAPK1 MBD6 MEF2D MRPS18B MSI1 MUC19 NCBP3 NDST1 NEUROD2 NR2C2 NRIP3 NUFIP2 NUMBL NUP37 PAPPA PBRM1 PCBP1 PCBP2 PEX26 PHETA2 PIP4K2B
PPP1R18 PRR3 PRXL2B PSMD11 RASAL2 RNF207 RXRB SACK1F SBNO1 SCN4B SCRT2 SHANK2 SIT1 SLC1A3 SLC38A12 SLC38A4 SLC39A14 SLC49A3 SLC6A6 SLCO2B1 SMARCD1 SMIM3 SORL1 SOWAHB SPATS2
SPATS2L SPOUT1 TAOK1 TBC1D20 TEAD3 TERF2 TET3 TFAM TGFBR1 TMED2 TMEM178B TNPO2 TNRC6C TOGARAM2 UBE2QL1 UBIAD1 URB1 WWC2 ZC3H10 ZFHX3 ZNF395

Predicted targets whose best site is 8mer (49):
ALX4 RNF115 PLAGL1 PHC1 ITSN1 GABRB1 PPP4R2 PPCDC PPME1 ZNF830 SLC25A16 CLOCK BMAL1 RBM12 KCNC3 PRPF38A QTMAN AHCTF1 NUCKS1 PCDH17 KCNK7 GATC TMOD3 YPEL2 KCNK15
MDGA2 ENSG00000111780 TNKS2 CTTNBP2NL ZC3H6 KMT2C CPD PPP6C VDAC1 RAB11FIP1 IL1RAP CPM RIMS4 POU3F2 RUNX1T1 EOGT EMSY PRPH2 FKBP14 NRIP1 SPECC1 PDP2 PLPBP ALS2
